Gene set: GABPA CH12.LX mm9
Species: Mus musculus
Database: Enrichr library ENCODE TF ChIP-seq 2015
Set type: target genes near binding peaks of a transcription factor in ChIP experiments
Resource: http://genome.ucsc.edu/ENCODE/downloads.html

Genes (1999):
0610040B10Rik 1110004F10Rik 1110006O24Rik 1110065P20Rik 1500015A07Rik 1700003D09Rik 1700007L15Rik 1700030K09Rik 1700084E18Rik 1810014B01Rik 1810021B22Rik 1810024B03Rik 1810044D09Rik 2210016L21Rik 2510039O18Rik 2610005L07Rik 2610035D17Rik 2810013P06Rik 2810408M09RIK 2900009J06Rik 2900097C17RIK 3110001I22RIK 4632415L05Rik 4632427E13Rik 4732491K20Rik
4833439L19Rik 4930404I05Rik 4930426L09Rik 4930429F24Rik 4930471M09Rik 4930506C21Rik 4933405L10Rik 4933421O10Rik 4933433G15Rik 5430402O13Rik 5430405H02Rik 5730455P16Rik 5830454E08Rik 6230400D17Rik 6820431F20Rik 9130401M01Rik 9330151L19Rik A330035P11Rik A430005L14Rik A430093F15Rik A630066F11Rik A730017L22Rik A930003A15Rik A930005H10Rik AA543186
AA987161 Aaas Aars2 Aasdh Abcc10 Abcd4 Abce1 Abcf3 Abhd10 Abhd12 Abhd4 Abi1 Ablim2 Abraxas2 Abt1 Abtb1 Acad8 Acad9 Acadsb Acadvl Acbd3 Acbd5 Acd Acp2 Acp6
Actr1a Actr8 Adam17 Adat1 Adat3 Adipor1 Adprs Adrm1 Afg1l Agfg1 Agps Ahctf1 Ahcyl1 Ahdc1 AI413582 AI462493 AI597479 Airim AK010878 Ak4 Akr1a1 Akr1b1 Aldh16a1 Aldh7a1 Alg10
Alg12 Alg14 Alg3 Alkbh3 Alyref Ambra1 Ammecr1l Anapc1 Anapc10 Anapc11 Anapc15 Anapc2 Anapc5 Ankle2 Ankra2 Ankrd16 Ankrd46 Ano6 Antkmt Ap1g1 Ap2b1 Ap2m1 Ap2s1 Ap3s2 Ap4e1
Ap5m1 Ap5z1 Apba3 Apbb3 Aph1a Api5 Aplf Apmap Appbp2 Appbp2os Appl2 Aptx Aqr Arb2a Arel1 Arf4 Arfgap1 Arfip2 Arhgap11a Arhgap19 Arhgap26 Arhgdia Arid5a Arih2 Ark2n
Arl14ep Arl2 Armc6 Armcx5 Armh3 Arpc3 Arpp19 Arsk Arv1 Asb13 Asb3 Asb6 Ascc3 Asf1a Atad2b Atad5 Atf6b Atg12 Atg16l1 Atg16l2 Atg2a Atg4b Atg5 Atg7 Atl1
Atl2 Atp13a1 Atp13a2 Atp5f1a Atp5f1d Atp5f1e Atp5me Atp5mk Atp5pd Atp5po Atp6v0b Atp6v0c Atp6v0c-ps2 Atp6v1f Atp9b Atpaf2 Atrn Atxn1l Aup1 AV039307 AW209491 Azi2 Babam1 Bacc1 Bag4
Bag5 Bax Bbc3 Bbs10 Bbx BC003331 BC003965 BC030307 BC031181 BC031361 BC048403 BC049762 BC055324 BC068281 Bckdk Bcl10 Bcl2l13 Bclaf1 Bdp1 Bet1 Bfar Birc6 Blmh Bloc1s4 Bloc1s5
Bloc1s6 Bltp1 Bltp3b Bnip2 Bod1l Bola3 Braf Brca2 Brd3 Brd9 Brix1 Brme1 Brms1 Brms1l Btaf1 Btbd9 Btf3 Btg2 Bub3 Bud13 Bysl C030016D13Rik C130036L24Rik C1d C1qbp C2cd5
C78339 C87436 C920009B18Rik C920021L13Rik Caap1 Cab39 Calcoco1 Calr3 Cant1 Castor2 Catsper2 Cbx1 Ccar2 Ccdc117 Ccdc124 Ccdc174 Ccdc22 Ccdc25 Ccdc43 Ccdc59 Ccdc71 Ccdc71l Ccdc85b Ccdc86 Ccna2
Ccnj Ccnk Ccnq Ccnt1 Ccnt2 Ccp110 Ccpg1 Ccrl2 Cct4 Cd2bp2 Cdc16 Cdc25c Cdc26 Cdc40 Cdc42bpb Cdc50a Cdca8 Cdk5 Cdk5rap1 Cdk7 Cdk9 Cebpb Cenpl Cenpw Cep128
Cep152 Cep55 Cep57l1 Cep83os Cept1 Cfap298 Cfap61 Chac2 Champ1 Chchd1 Chchd2 Chchd5 Chchd6 Chek2 Cherp Chka Chlsn Chmp1b Chmp2a Chmp7 Chpf Chpf2 Ciao1 Ciao2b Ciao3
Cib1 Cinp Cipc Cirsr Cks1b Clasp1 Clasp2 Clcn3 Clcn4 Clcn7 Cldn25 Clk4 Clns1a Clpb Clpp Clptm1l Cltc Cmas Cmc1 Cmss1 Cnih4 Cnot10 Cnot11 Cnot2 Coa3
Coa5 Coa6 Coa8 Cog2 Cog5 Cog8 Commd2 Commd5 Commd9 Copa Copg1 Cops6 Cops7b Cops8 Cops9 Coq2 Cox14 Cox18 Cox4i1 Cox6b1 Cox6c Cox7a2 Cox7a2l Cox7c Cpap
Cpox Cpped1 Cpsf1 Cpsf2 Cpsf4 Cpsf7 Cradd Crbn Creb1 Crebl2 Crebrf Crtc2 Cryz Cryzl1 Csnk2a2 Csnk2b Csrnp2 Cstb Cstf2t Cstf3 Ctnnb1 Ctnnbl1 Ctr9 Ctu1 Ctu2
Cuedc2 Cul2 Cwc15 Cwc22 Cwc25 Cxxc1 Cyb561d2 Cyb5d2 Czib D030047H15Rik D430020J02Rik Daam1 Dapk3 Daxx Dazap1 Dazap2 Dbf4 Dcaf10 Dcaf17 Dcp1a Dcp1b Dcps Dctn2 Dctn5 Dcun1d2
Ddb1 Ddi2 Ddit4l Ddost Ddx18 Ddx23 Ddx27 Ddx28 Ddx46 Ddx47 Ddx51 Ddx55 Ddx56 Dedd Dennd1a Dennd4b Dennd6b Depdc5 Derl1 Desi2 Det1 Dffa Dffb Dgcr2 Dhrs1
Dhrs13 Dhx30 Dhx40 Dhx8 Dis3l2 Dlec1 Dll1 Dnaja2 Dnajb1 Dnajb11 Dnajb2 Dnajb6 Dnajc11 Dnajc17 Dnajc18 Dnajc19 Dnajc28 Dnajc30 Dnm1l Dnttip1 Dock4 Dolk Dpagt1 Dph1 Dph2
Dph5 Dph7 Dpm1 Dpm2 Dpm3 Dpp8 Dpp9 Dpy19l4 Dr1 Dram2 Drc2 Drg2 Dstyk Dtwd2 Dtx2 Dtymk Dus1l Dus2 Dus4l Dusp1 Dusp11 Dusp12 Dusp19 Dusp4 Dusp8
Dxo Dym Dync1h1 Dync1i2 Dynlt1b Eaf2 Ecd Edem2 Edf1 Eef1a1 Eef1akmt2 Eefsec Ehd3 Eif1a Eif1ad Eif2b1 Eif2b3 Eif2b4 Eif2b5 Eif2s2 Eif3c Eif3d Eif3g Eif3h Eif3i
Eif3m Eif4a1 Eif4a3 Eif4e2 Eif4g1 Eif5 Elac1 Eldr Elf1 Elmod3 Elovl5 Elp2 Elp3 Emc1 Emc10 Emc3 Emc7 Emc8 Emd Eme1 Eme2 Emg1 Eml6 Enc1 Endov
Enkd1 Entpd6 Entr1 Eny2 Eogt Ep400 Epb41l4aos Epg5 Epn1 Eprs1 Ercc1 Ercc8 Eri1 Erlin2 Ero1b Erp29 Esco1 Esco2 Espl1 Ess2 Etf1 Etfdh Etv3 Ewsr1 Exd2
Exoc1 Exoc2 Exoc4 Exoc5 Exoc6b Exoc7 Exosc1 Exosc10 Exosc2 Exosc4 Exosc6 Exosc7 Exosc8 Exosc9 Extl3 Faap100 Faf1 Fahd2a Fam114a2 Fam133b Fam149b Fam174a Fam185a Fam219b Fam3c
Fancd2 Farsa Fastk Fastkd2 Fau Fbf1 Fbxl12os Fbxl18 Fbxl20 Fbxl9 Fbxo38 Fbxo46 Fbxo6 Fbxo9 Fbxw11 Fcf1 Fcsk Fdps Fdx2 Fgd3 Fgd6 Fggy Fibp Ficd Fiz1
Flii Fnta Fpgt Fra10ac1 Fubp3 Fyttd1 G3bp2 Galk2 Galnt11 Ganab Gapdh Gar1 Gatb Gatd1 Gatd3a Gbp9 Gcn1 Gdap2 Gemin5 Gfm1 Gfm2 Gfus Gga3 Gid4 Gin1
Gle1 Glod4 Gm14634 Gm15760 Gm15772 Gm16023 Gm20604 Gm20753 Gm2518 Gm4532 Gm5113 Gm5129 Gm6644 Gmfb Gmnn Gmppa Gmppb Gmpr2 Golga3 Golga5 Golga7 Golt1b Gorasp2 Gosr1 Gosr2
Gpam Gpank1 Gpatch4 Gpd1l Gpi1 Gpkow Gpn3 Gprasp1 Gps1 Gpt2 Grpel2 Gss Gstcd Gtf2a2 Gtf2b Gtf2e1 Gtf2e2 Gtf2h3 Gtf2h4 Gtf2h5 Gtf3c3 Gtpbp4 Gtpbp8 Gtse1 Guf1
H2az2 H3c6 H4c11 Hacd2 Hace1 Hars2 Hat1 Haus1 Haus2 Hbp1 Hcfc1r1 Hdac2 Hdac5 Hddc3 Hdhd2 Hdhd5 Helq Helz2 Hemk1 Herpud1 Hibch Hic2 Hif1an Higd2a Hikeshi
Hira Hirip3 Hmg20a Hmgxb3 Hnrnpd Hnrnph2 Hps4 Hps5 Hps6 Hsd17b4 Hspe1 Htatsf1 Htra2 Htt Hus1 Hus1b Iars1 Icam1 Icmt Ifrd2 Ift172 Ift54 Ighmbp2 Ikzf5 Ilk
Ilkap Immt Imp4 Ing3 Ino80dos Inpp5e Insig1 Ints1 Ints14 Ints4 Ints9 Invs Ipo11 Ipo7 Ipo9 Ippk Iqck Irf2bp1 Irgq Isg20l2 Itch Itpr1 Ivns1abp Jdp2 Jmjd6
Josd2 Jrk Jtb Kat2a Kat5 Kat7 Kat8 Katnal1 Kbtbd3 Kbtbd4 Kbtbd7 Kbtbd8 Kctd5 Kdm1a Kdm3b Kdm4d Kdm5a Khdc4 Khdrbs1 Kif13b Kif18a Kif2c Klc2 Klhdc3 Klhdc4
Klhl12 Klhl18 Klhl20 Klhl24 Klhl8 Kpna3 Kptn Krabd3 Krr1 Kxd1 L3mbtl2 Lactb2 Lcmt1 Dld Lemd2 Leng8 Leo1 Letm1 Letm2 Lias Tgs1 Llgl1 Lman2 Lmbr1l Lmf2
Lonp1 Lrch3 Lrp11 Lrpprc Lrrc40 Lrrc45 Lrrc47 Lrrc51 Lrrc57 Lrrc58 Lrrc59 Lrrfip2 Lrriq3 Lrwd1 Lsg1 Lsm10 Lsm3 Lsm6 Lta4h Luc7l Lyar Lyset Lysmd1 Lztfl1 Macroh2a1
Maf1 Mafk Bap1 Magoh Magohb Maip1 Malsu1 Man1b1 Manba Manbal Map1lc3a Map1lc3b Map2k5 Map2k6 Map3k11 Map4k5 Mapk1ip1 Mapk1ip1l Marchf5 Mars1 Mars2 Mastl Mau2 Max Mbd1
Mbip Mcm3ap Mcm5 Mcmbp Mcrip1 Mcrs1 Mdc1 Mdm4 Mdn1 Mdp1 Mea1 Meaf6 Med11 Med15 Med23 Med24 Med27 Med29 Med4 Men1 Metap1 Mettl18 Mettl21a Mettl23 Mettl25
Mettl25b Mettl3 Mettl8 Mettl9 Mfap1a Mfap1b Mfap3 Mff Mfn2 Mfsd1 Micos13 Mief1 Mier1 Miga1 Minpp1 Mipep Mir1945 Mir1955 Mir212 Mir2861 MIR5109 Mir5122 Mir5135 Mir707 Mis12
Mitd1 Mitf Mkrn1 Mlf2 Mlycd Mmab Mmachc Mmgt1 Mnd1 Moap1 Mob2 Mob4 Mon1a Morf4l1 Morn1 Mospd3 Mpi Mplkip Mpzl3 Mrfap1 Mrm3 Mrnip Mrpl1 Mrpl11 Mrpl12
Mrpl19 Mrpl2 Mrpl21 Mrpl23 Mrpl27 Mrpl3 Mrpl30 Mrpl34 Mrpl36 Mrpl39 Mrpl42 Mrpl44 Mrpl47 Mrpl49 Mrpl50 Mrpl53 Mrpl58 Mrps10 Mrps18a Mrps18c Mrps2 Mrps22 Mrps23 Mrps25 Mrps27
Mrps30 Mrps33 Mrps34 Mrps28 Mrps35 Mrps7 Mrrf Mterf3 Mtg1 Mtg2 Mthfr Mtif2 Mtmr6 Mtmr9 Mtpap Mtres1 Mtrr Mul1 Mvb12a Mybbp1a Myl6b Mysm1 Mzt1 Mzt2 N4bp2l2 Naa15
Naa20 Naa30 Naa38 Naf1 Nars1 Nars2 Ncaph2 Ncbp2 Ncbp2as2 Ncbp3 Ncdn Ncoa3 Ncstn Ndc1 Ndc80 Ndel1 Ndor1 Drg1 Ndufa10 Ndufa12 Ndufa5 Ndufa9 Ndufab1 Ndufaf1 Ndufaf3
Ndufaf4 Ndufaf8 Ndufb2 Ndufb6 Ndufb7 Ndufb9 Ndufs3 Ndufv1 Necap2 Nek1 Nek9 Nelfa Nelfb Nelfe Nf2 Nfkbib Nfkbil1 Nfs1 Nfx1 Nfxl1 Nicn1 Nifk Nip7 Nit1 Nkiras1
Nle1 Nme1 Nmnat1 Nmt1 Noazfp Noc4l Nol10 Nol7 Nol8 Nolc1 Nomo1 Nop10 Nop14 Nop53 Nop9 Nosip Nploc4 Nr1d1 Sf1 Nras Nrde2 Nsa2 Nsl1 Nsmce3 Nsmce4a
Nsrp1 Nsun5 Nthl1 Nucleolin Nudcd2 Nudt13 Nudt5 Nufip1 Nup107 Nup133 Nup155 Nup188 Nup214 Nup35 Nup54 Nus1 Nutf2 Nutf2-ps1 Nvl Nxt1 Ociad1 Ogfod1 Orc4 Orc5 ORF61
Ormdl3 Os9 Osbpl11 Osbpl7 Osbpl8 Oser1 Otud3 Otud5 Otud6b Oxa1l Pabir1 Pacc1 Pacrg Pafah2 Pak1ip1 Palb2 Pank3 Papola Pard6a Parg Parp11 Patl1 Pcbd2 Pcbp2 Pced1a
Pcid2 Pcif1 Pcnp Pcsk7 Pcyt1a Pdap1 Pdcd11 Pdcd2l Pdcd5 Pdcd7 Pdcl3 Pde12 Pdhb Pdpk1 Pdss1 Pdss2 Pef1 Peli1 Pelp1 Pet100 Pex12 Pex14 Pex26 Pex3 Pex7
Pfdn2 Pfdn5 Pgbd1 Pggt1b Pgs1 Phactr4 Phaf1 Phb1 Phf20l1 Phrf1 Pias2 Pigb Pigbos1 Pigc Pigh Pigk Pigm Pigo Pigq Pigt Pigu Pih1d1 Pinx1 Pisd Pisd-ps1
Pisd-ps2 Pisd-ps3 Pkn2 Plaa Pld3 Plk3 Pllp Plod3 Pmm2 Pmpca Pmpcb Pnkd Pnpo Pofut1 Pold3 Polr1a Polr1b Polr1f Polr1h Polr2c Polr2i Polr2j Polr2m Polr3a Polr3b
Polr3c Polr3f Polr3g Polrmt Pom121 Pomp Pop1 Pop4 Ppan Ppcdc Pphln1 Ppib Ppih Ppil2 Ppil3 Ppil4 Ppip5k2 Ppp1r12b Ppp1r7 Ppp2ca Ppp2cb Ppp2r2d Ppp2r3c Ppp4c Ppp4r3a
Ppp6c Praf2 Prc1 Prdx1 Prelid1 Prep Prim1 Prkcb Prkcsh Prkn Prmt6 Prmt7 Prpf18 Prpf19 Prpf38a Prpf8 Psd4 Psenen Pskh1 Psma1 Psma2 Psma5 Psma6 Psma7 Psmb2
Psmb6 Psmb7 Psmc3 Psmc4 Psmc5 Psmc6 Psmd10 Psmd11 Psmd12 Psmd2 Psmd3 Psmd4 Psmd7 Psmf1 Psmg1 Psmg3 Ptcd1 Ptcd2 Ptges3 Ptpa Ptpra Ptrhd1 Purb Pus3 Pwp1
Qtrt2 R3hcc1 R3hcc1l Rab10os Rab11b Rab12 Rab1b Rab24 Rab26os Rab2b Rab33b Rab5c Rab8b Rabac1 Rabep1 Rabgap1 Rabggta Rabggtb Rabl3 Rad1 Rad17 Rad21 Rad23a Rad51b Rad51c
Rad54l2 Rala Ralgapa1 Ramac Ramacl Ranbp10 Rars1 Rasal2 Rb1cc1 Rbbp5 Rbck1 Rbl2 Rbm14 Rbm22 Rbm25 Rbm28 Rbm3 Rbm34 Rbm38 Rbm41 Rbm42 Rbm45 Rbm6 Rbm8a Rbsn
Rcc1l Rcc2 Rce1 Rdh13 Rdh14 Recql Recql5 Repin1 Rex1bd Rexo2 Rffl Rfng Rhbdd2 Rhot1 Rida Rint1 Riok1 Riox1 Rmdn3 Rmi1 Rmnd1 Rmp24 Rnaseh2c Rnf10 Rnf113a2
Rnf166 Rnf19a Rnf20 Rnf41 Rnf7 Rnls Rnps1 Romo1 Rpain Rpap3 Rpia Rpl15 Rpl18 Rpl22 Rpl23 Rpl23a Rpl24 Rpl26 Rpl27 Rpl28 Rpl29 Rpl31 Rpl34 Rpl34-ps1 Rpl36
Rpl36a Rpl38 Rpl41 Rpl5 Rpl6 Rpl8 Rpl9 Rplp0 Rplp1 Rpp14 Rpp21 Rpp38 Rps10 Rps13 Rps14 Rps15 Rps16 Rps17 Rps18 Rps19bp1 Rps20 Rps21 Rps23 Rps25 Rps27
Rps27a Rps27l Rps27rt Rps3 Rps3a1 Rps6 Rptor Rragc Rrm1 Rsl1d1 Rsl24d1 Rsrc1 Rtf2 Rttn Rubcn Ruvbl2 Rwdd3 Rwdd4a Rxrb Sac3d1 Samm50 Sap30 Sap30bp Sar1b Saraf
Sart1 Sass6 Sbds Scaf1 Scaf4 Scaf8 Scamp4 Scarb2 Scnm1 Scrib Scrn3 Sdhaf2 Sdhaf3 Sdhb Sec11c Sec13 Sec16b Sec22b Sec23ip Sec24b Secisbp2 Secisbp2l Selenoi Selenok Sem1
Senp1 Senp2 Senp5 Sepsecs Serbp1 Sesn2 Setmar Wbp4 Sf3b2 Sap130 Sf3b4 Sf3b5 Sfswap Sft2d1 Sfxn5 Sgsm3 Shcbp1 Shmt2 Shoc2 Shprh Sil1 Siral2 Sirt1 Sirt2 Sirt4
Skic3 Skic8 Skp2 Slc15a4 Slc22a15 Slc25a3 Slc25a37 Slc25a40 Slc25a44 Slc27a4 Slc2a1 Slc30a1 Slc30a9 Slc31a2 Slc35a1 Slc35a3 Slc35e2 Slc37a3 Nat2 Slc38a10 Slc38a12 Slc38a6 Slc38a9 Slc39a6 Slc39a9
Slc7a6os Slc9a1 Slc9a8 Slc9d1 Slfnlnc Slu7 Slx1b Smarcal1 Smchd1 Smg8 Smim11 Smim12 Smim26 Smim30 Smim8 Smu1 Smug1 Snap29 Snapc1 Snapc2 Snapc3 Snapc4 Snapin Snf8 Snhg17
Snhg20 Snord104 Snrnp200 Snrnp27 Snrnp40 Snrnp48 Snrpa1 Snrpb2 Snrpc Snrpd1 Snrpd3 Snrpe Snrpf Snupn Snw1 Snx11 Snx16 Snx18 Snx29 Snx3 Snx5 Socs3 Spag4 Spata2 Spc25
Spcs1 Spcs2 Spdye4b Speer4cos Spef1 Spef2 Spg11 Spg7 Sphk2 Spink10 Sptan1 Sptlc1 Spty2d1 Srfbp1 Srp19 Srp68 Srpra Srprb Srrd Srrt Srsf11 Srsf9 Ss18l2 Ssna1 Ssr2
Ssrp1 Stambpl1 Stard3 Stat6 Stk25 Stk35os1 Stk38l Stmn1 Stoml1 STRA13 Stradb Strap Strn Stxbp1 Suclg1 Sufu Sugp1 Sugp2 Sumo2 Supt16 Supt4a Supt5 Supt7l Surf2 Surf6
Swt1 Syf2 Synj1 Synj2bp Sys1 Tab1 Tacc3 Taco1 Taf11 Taf3 Taf5l Taf8 Tamm41 Tarbp2 Tasor Tasp1 Tatdn1 Tatdn3 Tbc1d22a Tbc1d23 Tbc1d7 Tbc1d8b Tbcb Tbck Tbl3
Tbp Tbpl1 Tbrg4 Tceanc2 Tcf4 Tchp Tcof1 Tecpr2 Tefm Polk Tepsin Terf2 Tex10 Tex30 Tfam Tfb2m Tfeb Tfip11 Tfpt Tgds Tgfbrap1 Tgoln2 Thap1 Thap11 Thap4
Thg1l Thoc1 Thoc2 Thoc3 Thtpa Thumpd1 Thumpd3 Thyn1 Timm10b Timm13 Timm23 Timm29 Timm44 Tinf2 Tiparp Tiprl Tlcd5 Tln1 Tm9sf2 Tma16 Tmbim4 Tmco1 Tmco6 Tmed5 Tmed9
Tmem101 Tmem11 Tmem115 Tmem127 Tmem147 Tmem14a Tmem167b Tmem183a Tmem186 Tmem198 Tmem203 Tmem208 Tmem214 Tmem218 Tmem222 Tmem230 Tmem234 Tmem245 Tmem256 Tmem258 Tmem33 Tmem42 Tmem59 Tmem65 Tmem68
Tmem80 Tmem87b Tmem94 Tmem9b Tmf1 Tmod3 Tmpo Tmub1 Tmub2 Tnpo2 Tnrc6a Tob2 Toe1 Togaram1 Tomm20 Tomm22 Tomm40l Tomm5 Tomm7 Tonsl Top2a Top3b Tor1a Tpgs1 Tpm4
Tpr Tpt1 Tpx2 Traf6 Traip Trak2 Trap1 Trappc10 Trappc11 Trappc13 Trappc3 Trappc4 Triap1 Trim27 Trip11 Trmt10b Trmt10c Trmt44 Trmt5 Trmt6 Trmt61a Trp53rkb Trpc4ap Trpm7 Trrap
Trub1 Tsc2 Tsfm Tsnax Tspan4 Tsr1 Tssc4 Ttbk2 Ttc14 Ttc33 Ttc4 Ttc5 Tubgcp2 Tubgcp6 Tufm Tut1 Tvp23b Twnk Txlna Txlnb Txn1 Txn2 Txndc15 Tyk2 Tysnd1
Tyw5 U2af1 U2af1l4 U2surp Uba1 Ubac1 Ubac2 Ubald1 Ube2d1 Ube2g2 Ube2h Ube3c Ube4a Uba52 Ubl3 Ubl7 Ublcp1 Ubxn1 Ubxn11 Ubxn4 Uchl5 Ufd1 Uggt1 Uimc1 Ulk2
Unc50 Uqcc1 Uqcrb Uqcrc2 Uqcrfs1 Uqcrq Usp16 Usp19 Usp2 Usp36 Usp40 Usp5 Usp8 Utp11 Utp18 Uvssa Uxt Vamp1 Vamp3 Virma Vma12 Vma21 Vma22 Vmn2r29 Vps18
Vps26c Vps37a Vps37b Vps41 Vps4a Blm Vps50 Vps51 Vps53 Vps72 Vps9d1 Vrk1 Vta1 Wars1 Washc3 Washc4 Wasl Wdhd1 Wdr25 Wdr26 Wdr3 Wdr46 Wdr53 Wdr70 Wdr74 Wdr76
Wdr90 Whr1 Wrn Wrnip1 Rad51 Xrcc4 Xtbd1 Yae1d1 Yars1 Yipf2 Ylpm1 Yrdc Ythdf2 Ythdf3 Zbed5-ps Zbtb17 Zbtb43 Zbtb45 Zbtb49 Zbtb6 Zc3h10 Zc3h11a Zc3h15 Zc3h18 Zc3h6
Zc3h7a Zcchc17 Zcchc2 Zcchc4 Zcchc7 Zcchc8 Zcrb1 Zdhhc16 Zdhhc3 Zdhhc4 Zdhhc7 Zfand2a Zfp1 Zfp113 Zfp128 Zfp133-ps Zfp14 Zfp143 Zfp146 Zfp148 Zfp160 Zfp169 Zfp174 Zfp184 Zfp189
Zfp202 Zfp212 Zfp235 Zfp260 Pex1 Zfp276 Zfp282 Zfp292 Zfp3 Zfp335 Zfp341 Zfp35 Zfp354c Zfp369 Zfp383 Zfp398 Zfp41 Zfp410 Zfp418 Zfp420 Zfp422 Zfp429 Zfp445 Zfp456 Zfp457 Zfp458
Zfp511 Zfp512 Zfp513 Zfp518a Zfp560 Zfp568 Zfp574 Zfp58 Zfp593 Zfp595 Zfp598 Zfp60 Zfp605 Zfp606 Zfp617 Zfp622 Zfp637 Zfp65 Zfp653 Zfp661 Zfp668 Zfp672 Zfp689 Zfp691 Zfp692
Zfp707 Zfp712 Zfp729a Zfp738 Zfp746 Zfp748 Zfp759 Zfp780b Zfp786 Zfp810 Zfp846 Zfp85os Zfp862-ps Zfp868 Zfp87 Zfp874a Zfp882 Zfp90 Zfp933 Zfp94 Zfp953 Zfpl1 Zfr2 Zfyve19 Zfyve27
Zgrf1 Zkscan1 Zkscan14 Zkscan3 Zkscan8 Zmat2 Zmiz1 Zmynd8 Zng1 Znhit3 Znhit6 Znrd2 Zpr1 Zranb2 Zscan12 Zscan20 Zscan22 Zscan26 Zswim9 Zw10
